Organism: Caenorhabditis elegans
Source: WormEnrichr library GO Molecular Function AutoRIF
Set type: genes linked to the term through PubMed papers that mention both

Genes (66):
- ahr-1 (Aryl hydrocarbon receptor protein 1)
- air-2 (Aurora/IPL1-related protein kinase 2)
- atgl-1 (PNPLA domain-containing protein;Patatin-like phospholipase domain-containing protein atgl-1)
- cbs-2 (Putative cystathionine beta-synthase cbs-2)
- cdc-6 (Cell division control protein)
- cdt-1 (CDT1 Geminin-binding domain-containing protein)
- ced-10 (Ras-related protein ced-10)
- ceh-18 (Homeobox protein ceh-18;POU domain protein)
- cki-1 (Cyclin-dependent kinase inhibitor 1)
- crh-1 (CREB homolog crh-1)
- csn-5 (COP9 signalosome complex subunit 5)
- cul-4 (Cullin-4)
- daf-12 (Nuclear hormone receptor HR3;Nuclear hormone receptor family member daf-12)
- daf-16 (Forkhead box protein O)
- daf-2 (Insulin-like receptor subunit beta;Protein kinase domain-containing protein;receptor protein-tyrosine kinase)
- egl-15 (Myoblast growth factor receptor egl-15;receptor protein-tyrosine kinase)
- egl-30 (Guanine nucleotide-binding protein subunit alpha)
- egl-8 (1-phosphatidylinositol 4,5-bisphosphate phosphodiesterase;1-phosphatidylinositol 4,5-bisphosphate phosphodiesterase beta egl-8;Phosphoinositide phospholipase C)
- F46C5.9 (WD_REPEATS_REGION domain-containing protein)
- faah-1 (Fatty acid amide hydrolase 1)
- fos-1 (Transcription factor fos-1)
- gck-3 (Germinal center kinase 3)
- glh-1 (ATP-dependent RNA helicase glh-1)
- glh-4 (ATP-dependent RNA helicase glh-4)
- goa-1 (Guanine nucleotide-binding protein G(o) subunit alpha)
- gpdh-1 (Glycerol-3-phosphate dehydrogenase)
- hcp-3 (Histone H3-like centromeric protein hcp-3)
- igdb-2 (Ig-like and fibronectin type-III domain-containing protein 2)
- isp-1 (Cytochrome b-c1 complex subunit Rieske, mitochondrial)
- jun-1 (BZIP domain-containing protein;Transcription factor jun-1)
- kgb-1 (GLH-binding kinase 1)
- let-23 (Receptor tyrosine-protein kinase let-23;receptor protein-tyrosine kinase)
- let-60 (Ras protein let-60)
- lig-4 (DNA ligase IV)
- lin-18 (Inactive tyrosine-protein kinase RYK)
- lin-3 (EGF-like domain-containing protein;Protein lin-3)
- lin-45 (Raf homolog serine/threonine-protein kinase)
- mak-1 (MAP kinase-activated protein kinase mak-1)
- max-2 (Serine/threonine-protein kinase max-2;non-specific serine/threonine protein kinase)
- mek-1 (Dual specificity mitogen-activated protein kinase kinase mek-1)
- mig-10 (Abnormal cell migration protein 10)
- mig-2 (Ras-related C3 botulinum toxin substrate 1;Signal recognition particle protein)
- mlk-1 (Mitogen-activated protein kinase kinase kinase mlk-1)
- mpk-1 (Mitogen-activated protein kinase mpk-1)
- mrpl-36 (Ribosomal protein)
- nhr-27 (Nuclear hormone receptor family member nhr-27)
- nhr-49 (NR LBD domain-containing protein;Nuclear hormone receptor family member nhr-49)
- nrde-2 (Nuclear exosome regulator NRDE2)
- nrde-3 (Nuclear RNAi defective-3 protein)
- par-5 (14-3-3 domain-containing protein;14-3-3-like protein 1)
- pha-4 (Defective pharyngeal development protein 4)
- picc-1 (PAC-1 interacting and coiled-coil domain-containing protein 1)
- prp-8 (Pre-mRNA-splicing factor 8 homolog)
- rog-1 (IRS-type PTB domain-containing protein)
- rsr-2 (SRRM2 protein homolog rsr-2)
- scpl-1 (CTD small phosphatase-like protein 1)
- sem-5 (Sex muscle abnormal protein 5)
- sir-2.1 (NAD-dependent protein deacetylase sir-2.1)
- tax-6 (Serine/threonine-protein phosphatase 2B catalytic subunit)
- top-2 (DNA topoisomerase 2 top-2)
- ttn-1 (Ig-like domain-containing protein;Titin;Titin homolog)
- unc-115 (Actin-binding lim zn-finger protein limatin involved in axon guidance)
- unc-22 (Twitchin;non-specific serine/threonine protein kinase)
- unc-43 (Calcium/calmodulin-dependent protein kinase II association-domain domain-containing protein;Calcium/calmodulin-dependent protein kinase type II)
- unc-6 (Netrin unc-6)
- unc-73 (CRAL-TRIO domain-containing protein;DH domain-containing protein;Rho guanine nucleotide exchange factor 26;Triple functional domain protein)

Set: JUN kinase binding (GO:0008432)
